BL7129 (CCDC124)
Homo sapiens, Harmonizome dataset NURSA Protein Complexes

Set type: protein complex
Association: protein-protein complex associations by identification of protein in complex recovered using IP-MS
Measurement: protein complex by immuno-precipitation followed by mass spectrometry

Genes (195):
HDLBP, EEF1A1, UBAP2L, TUBA1B, APPL1, ARHGEF7, CCT6A, HSPA6, TERF2IP, PDXDC1, RPS9, EIF6, PLOD3, HRNR, CDC5L, SCRIB, SEPTIN2, TCOF1, PCMTD1, RPS6, NAT10, MARS1, TKFC, SERBP1, CLASP1,
CAPRIN1, SYNCRIP, RFC4, CCDC124, HSP90AA1, CNOT1, CDSN, GIT2, RARS1, RPS2, EIF2S2, PCBP1, IARS1, ANXA2, DNM2, PRDX2, HNRNPA1, TOP2A, PATL1, RELA, RPL18, TUBB4B, PRMT1, HSPA8, ZC3HAV1,
TINF2, G3BP1, GTPBP1, EIF5B, TOP2B, MAP7, HNRNPR, DIAPH3, RPL9, FLNA, EIF2S3, CNOT12, HNRNPD, POLR1A, FAM91A1, AFG2A, RPS8, RPL10A, HSPA2, TUBB2A, PLOD1, EPRS1, HSPA5, POLR1E, ACD,
POT1, ZC2HC1A, POLR1C, RPL7A, TANC1, RPS4X, AHNAK, MEF2D, KARS1, RBBP7, RPS3, RPL8, ACTG2, PRMT8, CARMIL1, RPL11, VARS1, TRIM25, ATXN2L, CLASP2, DHX9, KDM1A, NHSL3, PAK1, RPL7,
TUBB6, LARS1, EIF4G1, TUBA4A, DDX21, DFFA, TERF2, ACTL6A, DDX5, HSPA1L, RPS4Y1, RUVBL1, TRIP13, CSNK1E, GIT1, SFPQ, LMNA, CNOT9, NPM1, DFFB, EEF1A2, SEC16A, EIF2S1, UPF2, SPICE1,
MKI67, ABCF1, DIO1, GTF2H2C_2, RPL13, EIF2A, HSPA1B, WNK1, RPLP0, FHOD1, EEF1D, TUBB, POLR2E, DSP, CCAR2, SEPTIN9, PCBP2, KIF11, RPL10, NUCLEOLIN, RB1CC1, MAP4, ARHGEF2, BLTP3A, PARP1,
TUBA3E, PLOD2, ARHGEF6, HSPB1, CCT2, PTBP1, IRF2BPL, TRIM21, RUVBL2, MTCL2, PFKP, NUCB1, DDX17, ZNF598, DCD, UBR5, HSP90AB1, GOLGA3, RPL13A, TOP1, EPM2A, PIK3CA, IQGAP1, EML3, EXOSC10,
AKT1S1, HNRNPU, DRG1, UBA52, VIM, CEP170, KIF14, RPL5, EXOSC9, DDX3X, DNAH5, CKAP5, ULK1, VCP, NUMA1, TUBA1C, PDCD10, ZBTB43, CNOT3, EEF1G
